Organism: Homo sapiens
Source: Harmonizome dataset GO Biological Process Annotations
Set type: biological process
Association: gene-biological process associations from curated gene annotations
Measurement: association by literature curation

Genes (22):
- APC2 (APC regulator of Wnt signaling pathway 2)
- AXIN1 (axin 1)
- AXIN2 (axin 2)
- BAMBI (BMP and activin membrane bound inhibitor)
- DAB2IP (DAB2 interacting protein)
- DACT1 (dishevelled binding antagonist of beta catenin 1)
- DACT3 (dishevelled binding antagonist of beta catenin 3)
- EGF (epidermal growth factor)
- EGFR (epidermal growth factor receptor)
- EMD (emerin)
- FZD1 (frizzled class receptor 1)
- FZD7 (frizzled class receptor 7)
- GNAQ (G protein subunit alpha q)
- KANK1 (KN motif and ankyrin repeat domains 1)
- SEMA5A (semaphorin 5A)
- SFRP2 (secreted frizzled related protein 2)
- SFRP5 (secreted frizzled related protein 5)
- SMAD3 (SMAD family member 3)
- SNAI2 (snail family transcriptional repressor 2)
- UBR5 (ubiquitin protein ligase E3 component n-recognin 5)
- WNT3A (Wnt family member 3A)
- WWTR1 (WW domain containing transcription regulator 1)

Set: regulation of catenin import into nucleus
Any process that modulates the rate, frequency or extent of the directed movement of a catenin protein from the cytoplasm into the nucleus. (Gene Ontology, GO_0035412)
Link: http://amigo.geneontology.org/amigo/term/GO:0035412
